# RP4-584D14.7

Organism: Homo sapiens
Source: miEAA, NPInter mature

microRNAs (2):
- hsa-miR-665
- hsa-miR-7-2-3p
